Therapeutic Target Database, preclinical target

Drugs by highest clinical status
Preclinical: A-196

Function: Histone methyltransferase that specifically methylates monomethylated 'Lys-20' (H4K20me1) and dimethylated 'Lys-20' (H4K20me2) of histone H4 to produce respectively dimethylated 'Lys-20' (H4K20me2) and trimethylated 'Lys-20' (H4K20me3) and thus regulates transcription and maintenance of genome integrity. In vitro also methylates unmodified 'Lys-20' (H4K20me0) of histone H4 and nucleosomes. H4 'Lys-20' trimethylation represents a specific tag for epigenetic transcriptional repression. Mainly functions in pericentric heterochromatin regions, thereby playing a central role in the establishment of constitutive heterochromatin in these regions. KMT5B is targeted to histone H3 via its interaction with RB1 family proteins (RB1, RBL1 and RBL2) (By similarity). Plays a role in myogenesis by regulating the expression of target genes, such as EID3. Facilitates TP53BP1 foci formation upon DNA damage and proficient non-homologous end-joining (NHEJ)-directed DNA repair by catalyzing the di- and trimethylation of 'Lys-20' of histone H4. May play a role in class switch reconbination by catalyzing the di- and trimethylation of 'Lys-20' of histone H4 (By similarity).
EC number: EC 2.1.1.361
Synonyms: Lysine N-methyltransferase 5B; Lysine-specific methyltransferase 5B; Suppressor of variegation 4-20 homolog 1; Su(var)4-20 homolog 1; Suv4-20h1; [histone H4]-N-methyl-L-lysine20 N-methyltransferase KMT5B; [histone H4]-lysine20 N-methyltransferase KMT5B
Gene: KMT5B
Target: Histone-lysine N-methyltransferase KMT5B (KMT5B)
